microRNA: cfa-miR-1468
Species: Canis lupus familiaris
Database: miRDB v6.0
Method: targets predicted by MirTarget, scored from 50 to 100; a score above 80 is most likely real

Predicted targets, score 80 to 90 (9):
AGAP1, CBR2, CD63, HS3ST5, ITCH, NFATC2IP, SAMD11, SMIM19, ZCCHC8

Predicted targets, score 90 to 100 (4):
- WFDC5 (WAP four-disulfide core domain 5)
- PLN (phospholamban)
- ADAMTS13 (ADAM metallopeptidase with thrombospondin type 1 motif 13)
- HPCAL1 (hippocalcin like 1)

Transcript models since retired from RefSeq, score 80 or more (21):
XM_014107660, XM_014111941, XM_005627724, XM_014111939, XM_014111940, XM_014116874, XM_014118227, XM_005620346, XM_014118228, XM_014113789, XM_014120021, XM_014113790, XM_005635912, XM_005636163, XM_014109845, XM_014116918, XM_005620343, XM_005635913, XM_539089, XM_014107005, XM_005635909
